# positive regulation of lipid biosynthetic process

Organism: Homo sapiens
Source: Harmonizome dataset GO Biological Process Annotations 2025
Set type: biological process
Association: gene-biological process associations from curated gene annotations
Measurement: association by literature curation

Any process that activates or increases the frequency, rate or extent of the chemical reactions and pathways resulting in the formation of lipids. (Gene Ontology, GO_0046889)

Genes (41):
- HSD17B13 (hydroxysteroid 17-beta dehydrogenase 13)
- SIRT4 (sirtuin 4)
- MLST8 (MTOR associated protein MLST8)
- FABP3 (fatty acid binding protein 3)
- KAT2B (lysine acetyltransferase 2B)
- MTOR (mechanistic target of rapamycin kinase)
- XBP1 (X-box binding protein 1)
- SCARB1 (scavenger receptor class B member 1)
- LPGAT1 (lysophosphatidylglycerol acyltransferase 1)
- AKT1 (AKT serine/threonine kinase 1)
- SORBS1 (sorbin and SH3 domain containing 1)
- ZBTB20 (zinc finger and BTB domain containing 20)
- PPARA (peroxisome proliferator activated receptor alpha)
- CREB1 (cAMP responsive element binding protein 1)
- APOE (apolipoprotein E)
- APOC2 (apolipoprotein C2)
- MLXIPL (MLX interacting protein like)
- SLC27A1 (solute carrier family 27 member 1)
- FSHB (follicle stimulating hormone subunit beta)
- NR1H3 (nuclear receptor subfamily 1 group H member 3)
- APOA4 (apolipoprotein A4)
- RPTOR (regulatory associated protein of MTOR complex 1)
- MFSD2A (MFSD2 lysolipid transporter A, lysophospholipid)
- SLC45A3 (solute carrier family 45 member 3)
- CREBL2 (cAMP responsive element binding protein like 2)
- ELOVL5 (ELOVL fatty acid elongase 5)
- INS (insulin)
- SREBF1 (sterol regulatory element binding transcription factor 1)
- CHORDC1 (cysteine and histidine rich domain containing 1)
- CNEP1R1 (CTD nuclear envelope phosphatase 1 regulatory subunit 1)
- GPLD1 (glycosylphosphatidylinositol specific phospholipase D1)
- SIRT2 (sirtuin 2)
- NR1H2 (nuclear receptor subfamily 1 group H member 2)
- CTDNEP1 (CTD nuclear envelope phosphatase 1)
- KAT5 (lysine acetyltransferase 5)
- CHGA (chromogranin A)
- APOA5 (apolipoprotein A5)
- PLIN5 (perilipin 5)
- MID1IP1 (MID1 interacting protein 1)
- PCK1 (phosphoenolpyruvate carboxykinase 1)
- LDLR (low density lipoprotein receptor)

Link: http://amigo.geneontology.org/amigo/term/GO:0046889
